spinocerebellar ataxia 17
Xenopus laevis, Alliance of Genome Resources disease annotations

An autosomal dominant cerebellar ataxia that is characterized by chorea, dementia, dystonia, spasiticity and seizure, has material basis in CAG repeat expansion in the TBP gene.

Identifier: DOID:0050967
Synonyms: cerebelloparenchymal disorder II; CPD2; CPD, late-onset recessive type; HDL4; Huntington's Disease-Like 4; Huntington Disease-Like 4
Parent terms: is a digenic disease; is a autosomal dominant cerebellar ataxia; is a olivopontocerebellar atrophy
Evidence codes: IEA electronic annotation

Associated genes (2):
- tbp.L (TATA-box binding protein L homeolog): implicated via orthology, IEA based on TBP (Hsa)
- tbp.S (TATA-box binding protein S homeolog): implicated via orthology, IEA based on TBP (Hsa)
